Set: Cancer Stem cell:Embryo
Species: Homo sapiens
Database: Enrichr library CellMarker Augmented 2021
Set type: marker genes of a cell type
Resource: http://biocc.hrbmu.edu.cn/CellMarker/

Genes (101):
PCDH1, CD44, DDR1, CDC50B, CGN, PRSS22, ITGB4, TMPRSS2, MUC4, RHPN2, ERBB2, PTPRZ1, MYO5B, VANGL2, SACK1B, MYH14, ATP2C2, ATP1B1, TOX3, SCNN1A, AGR2, VTCN1, LEMD1, FGFR3, RAB25,
MDFI, IRF6, SOX2, SHROOM3, ELF3, ITGB6, CLDN4, CDS1, AQP5, CLDN3, OVOL2, PLCH1, LAMC2, CIMAP3, SLC44A4, S100A14, CDH3, C1orf210, IL20RA, GRHL2, B3GALT5, CAPN9, COBL, NSUN7, OVOL1,
MISP, KRT19, B3GNT3, KLHDC7A, TSPAN6, MYO5C, FGFR2, ARHGEF16, RASSF10, BTC, CD24, FA2H, SOX9, GPRIN2, TMEM61, SOX21, ARFGEF3, PROM1, ANO1, WWC1, FOXJ1, TNFRSF21, TSPAN1, SOWAHB, CKMT1A,
ESRP1, VWA2, CDH1, GJB3, TRIM2, MAL2, WFDC2, MAP7, GRB7, SHROOM2, SLC44A3, CAPN13, PRR15, EPCAM, LAD1, ERBB3, CXADR, FUT3, PRSS8, IGSF9, FXYD3, AGR3, CFAP90, CBLC, TMEM125,
CFTR
